Organism: Homo sapiens
Source: miEAA, miRTarBase mature

microRNAs (2):
hsa-miR-21-5p, hsa-miR-335-5p

microRNA set: FILIP1L
